Organism: Homo sapiens
Source: Enrichr library Orphanet Augmented 2021
Set type: genes associated with a disease
Resource: http://www.orphadata.org/

Genes (103):
LRIG3, EDIL3, P4HA2, SERTAD4, ADAMTSL1, FIBIN, PRICKLE2, LAMB1, APBB2, ENAH, GNG12, ARSJ, LIFR, TMEM47, FSTL1, MYO10, EFEMP1, PLS3, TNC, DENND2B, COL12A1, ANTXR1, PLOD2, TGFB2, FIGN,
GLI3, WNT5A, YAP1, EML1, CALD1, LARP6, SLC16A2, FRMD6, SYDE1, RASSF8, PLPP3, COL4A1, GDF5, SNAI2, PARVA, DSEL, SRPX, LOX, CCN1, PTPN21, CCN2, FERMT2, MPDZ, COL5A2, KITLG,
WWTR1, NCKAP1, AMOTL2, GLRB, VEGFC, MAP1B, SRPX2, TJP1, DZIP1, MID1, DDAH1, FN1, NAV2, PTPN14, SNX7, EGFR, RND3, AXL, HTRA1, BMPR1B, FBXL7, SLIT2, KIRREL1, EDNRA, FAM114A1,
PALLD, GJA1, CAP2, TENM3, FAT1, CHST3, SCARA3, UACA, EHD2, FBN1, PCDH7, BICC1, ADGRL2, NUAK1, FKBP9, GPX8, HAS2, COL4A2, CDH11, NTN4, PPP1R3C, CACNA2D1, RAI14, NR2F2, BMP2,
SPOCK1, FBLIM1, TEAD1

Gene set: Brachydactyly type A2 ORPHA:93396
